Factor: RunxB (Runt related B)
Species: Drosophila melanogaster
Database: ChIP-Atlas target genes
Method: ChIP-seq peaks within 1 kb of the transcription start site, averaged over public experiments; at most 1,000 genes are listed

Genes ranked by mean peak score (1000):
His4:CG33909, His4:CG33905, His4:CG33903, His4:CG33901, His4:CG33889, His4:CG33887, His4:CG33885, His4:CG33883, His4:CG31611, His3:CG33866, His3:CG33863, His3:CG33860, His3:CG33857, His3:CG33854, His3:CG33851, His3:CG33848, His3:CG33845, His3:CG33842, His3:CG33839, His3:CG33836, His3:CG33833, His3:CG33830, His3:CG33827, His3:CG33824, His3:CG33821,
His3:CG33818, His3:CG33815, His3:CG33812, His3:CG33809, His3:CG33806, His3:CG33803, His3:CG31613, ORY, Hsp70Ba, His2B:CG33876, His2B:CG33874, His2B:CG33872, His2A:CG33859, His2A:CG33856, His2A:CG33853, Hsp70Ab, Hsp70Aa, Creld, His2B:CG33904, His2B:CG33898, His2B:CG33896, His2B:CG33894, His2B:CG33892, His2B:CG33890, His2A:CG33865,
His2A:CG33862, His2A:CG33850, His2A:CG33847, His2A:CG33844, His2A:CG33841, His2A:CG33838, His2A:CG33835, His2A:CG33832, His2A:CG33808, His2B:CG33868, ave, Rpn6, CG4502, His2B:CG33910, His2B:CG33908, His2B:CG33906, His2B:CG33902, His2B:CG33900, His2B:CG33888, His2B:CG33886, His2B:CG33884, His2B:CG33882, His2B:CG33880, His2B:CG33878, His2B:CG33870,
Nrg, CG6325, Sec24CD, a10, Fit2, Snx27, CG5510, NAT1, eIF2Balpha, Vps13B, RhoGAP93B, Capr, Pym, mtSSB, CkIalpha, Ube3a, CG7600, Ptpmeg2, IntS8, kibra, CG13096, Ubi-p63E, PGAP3, Hsepi, milt,
hts, CalpA, nclb, CG30016, CG30015, CG15073, CG13692, CG11885, CG12163, Pax, CG13085, Alp12, Kyat, eIF3f1, CG2924, RpS2, janB, janA, Sry-beta, Sry-alpha, Npl4, sra, Bin1, CG42788, aux,
CG31516, Usp47, DnaJ-1, Naa30A, CG11409, RpS30, stl, CycB, RpL32, CG7943, kz, fs(1)K10, SMC1, Hsp68, STUB1, TER94, His1:CG33813, His1:CG31617, udd, Cul4, prg, Agpat2, tej, Yip1d1, Hsp70Bb,
Sf3a1, Irc, Svil, Chc, Spps, CG13609, kug, rump, Vps29, Tfb4, CG14441, CG14440, Sar1, CG4853, PRL-1, EndoGI, spin, CG13766, eIF4E6, FAM21, CG1951, CG11857, CG11180, su(w[a]), CG8547,
CG10565, RfC3, Mob2, Hacl, OstDelta, CG14488, mip120, Hsp110, CG11964, lost, CG9853, RhoGAPp190, Flo2, CG32590, Grx5, jagn, mnb, CG6788, RNaseX25, Atg14, mRpL4, CG4440, shi, Scm, Dh44,
vers, Cep135, Rab30, Caper, CG1142, gzl, beta-PheRS, Regnase-1, PGAP5, CPT2, Scsalpha1, RanBPM, Cubn2, CG14130, CG4281, CG14054, Or9a, Neb-cGP, nmo, Pop4, CG30389, CG1965, CG1105, shot, CG8613,
CG9175, mre11, kay, PhKgamma, Dpit47, Adf1, CG7650, CG17343, bun, CG46398, Actbeta, RIOK2, GlnRS, Cisd2, Brd8, Pde11, CG15160, CG15362, CG15356, Prosalpha7, CG1671, Ubc6, Mtch, Mkp, CG34140,
Ccdc85, CG31493, ftz-f1, kto, Ogdh, nanos, CG11779, Mgat1, CG43308, Ent1, CG6761, CG16711, CG4622, CG11413, Spn, Top1, hppy, enc, Rrp46, Irp-1B, CG9641, CG3165, Lk, CG34039, CG31106,
Saysd1, CG11883, dlp, Wdr62, RecQ5, hdm, Ykt6, grsm, grau, Spc25, CG9346, CG5114, 312, Gp150, CG2224, CDase, gammaCOP, RpS29, CG44774, pug, CG46459, CG14683, Dys, CG10600, CG7326,
CG5916, Mic26-27, Dora, cyp33, CG34194, gb, CG5815, Sema1a, Tsr1, Nup75, MED9, Idh3b, CG42518, Hira, rngo, Cdc50, Rab19, CG9776, CG14645, CG9515, vig, eIF2gamma, Su(var)3-9, Set, Cdk2,
l(1)G0289, Oatp30B, Odj, Abl, pds5, Mppe, Alg9, Prx6b, CG7483, CG11825, CG11698, CG11694, Der-2, Taf10b, Taf10, CG11396, Pa1, CG14657, ast, S, Sumo, Hip1, Usp1, CG9135, Pep,
Pcyt1, GstE12, CG32313, Ptp61F, Ggt-1, CG46309, Apt1, Fnta, a6, osa, Pxt, ND-B14.5A, CG15390, Atxn7, TTLL4A, CG17129, ref(2)P, mRpL47, Tfb1, Kdm3, CG8176, Arc2, Sbf, alph, CG31041,
mRpL42, PIG-N, PolA2, CG31064, P5CDh1, CG4610, CG14563, PolA1, SmE, Fign, CG8837, CG34132, htk, Socs16D, elB, Sirt7, CrebB, Syt14, CG9795, p24-1, mys, fs(1)h, bigmax, Hmu, CG6845,
woc, vilya, dwg, CG11030, Zdhhc8, SmD3, Oda, CG8950, Mov10, Pcif1, CG10347, BCL7-like, ATP7, wapl, CG5721, CG32939, CG18542, blp, XNP, Sirt4, CG5478, CG5116, CG42488, CG4119, fab1,
CG33981, Zip48C, CG7840, CG32280, Asciz, zf30C, CG4612, Brca2, CheA56a, CG30122, rb, mkg-p, CHOp24, Tpt, CG13667, Rab2, Mob4, Rad51D, Cul5, CNBP, CG9849, CG8046, Bicra, cyst, CG8617,
ome, Mapmodulin, Dhc64C, AIMP3, Epg5, polybromo, Rpp20, COX6B, CG33932, CG18809, snama, noc, alpha4GT1, Prp40, CG31974, CG11454, CG9636, CG7945, CG33986, CG33722, CG18749, qkr54B, inc, Tes, Rae1,
Dim1, CG30195, CG2852, CG14795, CG14220, His1:CG33864, His1:CG33849, His1:CG33846, His1:CG33843, His1:CG33840, His1:CG33837, Atpalpha, beg, alpha-Catr, Vha55, Spag1, Snx3, Sln, SCCRO4, S2P, Pex23, CG43190, CG16787, tkv, PPP4R2r,
CG2887, cpb, CG3548, ATPsynF, yellow-f2, Nf1, MESR6, CG7488, ush, CG5273, MYPT-75D, CG32795, UQCR-14, Sse, Awh, her, Trpgamma, CG2794, uncNacbeta, mth, Ptpmeg, FucT6, CG10561, simj, dor,
Rtf1, dpr16, Usp7, scb, CG6791, CG30349, CCT8, cass, TAF1C-like, Sec61alpha, MESK2, Daxx, eca, Dus4, RpL30, Hsp83, CG14965, mib1, fwe, CkIIalpha-i1, p24-2, msl-3, Unc-115b, Rcd2, Ptp10D,
BBS1, Cyfip, Fkbp39, TTLL4B, RpS28a, Mgat2, Axn, shtd, CG6299, CG6294, CG11263, Pif1, CG4554, CG3732, CG31776, MED28, Lhr, CG4553, Bap55, Slbp, Rpn2, pita, Usp5, Sgt1, His1:CG33852,
His1:CG33807, His1:CG33804, His1:CG33801, Drp1, Dcp-1, BtbVII, Chd64, CG31698, CG17294, CG15404, CG13390, mub, cpo, Cont, CG31279, Fntb, foi, ZnT63C, Uck, GstO1, CG34290, CG14968, Ptip, Pfdn5, jar,
ewg, Tak1, Gga, CG3777, Pfdn1, CG9150, mRF1, RhoGAP19D, CG9426, CG7724, CG1812, Myo10A, CG2765, Su(var)2-HP2, Sec61beta, eag, Ccm3, CG9030, CG7341, CG6136, CG3407, CG32195, pod1, fy, emb,
C3G, ArfGAP1, Sap-r, Meltrin, tko, Rpn10, dock, Ctr9, CG3862, Nt5a, tio, ana2, COX7A, CG13751, Arl2, Nup50, Nf-YB, D19B, CG43293, CG10462, Asap, bdg, ctrip, vib, galla-1,
exu, bsf, Ntf-2r, ytr, eIF6, CG7881, tal-AA, tal-3A, tal-2A, tal-1A, Snx6, Prosbeta7, Pfrx, ncm, Jupiter, CycA, CG13506, Tfb5, Rtnl1, CG8149, Kpc1, CG42542, CG31917, Vago, Rs1,
Mitf, MED7, Cap-H2, CG2076, Roc2, Mrp4, Buffy, apt, Nipsnap, Unc50, CG8043, CG11755, Srp14, SdhBL, Flacc, EloB, scu, TfIIFalpha, Rrp6, Swt1, CG33332, CG33331, CG18596, CG1024, cmet,
cana, Orc5, CG9003, CG4627, CG34228, Arpc1, AQP, pkaap, hfp, crp, Vps15, Psa, CG8420, pico, bcn92, Nup205, Aatf, Pka-R1, CG8668, CG3618, CG12375, mute, l(2)k09848, PIG-V, HDAC6,
CG9114, CG7849, wit, chrb, Tpr2, Nph, Nlp, Hmr, CG43066, CG2124, viaf, fz3, Ythdc1, P5CDh2, CG34148, CG12010, Pif1B, Pif1A, EMRE, CCT7, wkd, rux, Pi3K68D, MCTS1, CG33695,
svp, Lnk, Nedd8, Gpdh3, CG43342, CG31122, bug, Pp2A-29B, Fkbp12, Diap2, CSN8, CG6923, CG43062, AANATL4, wac, sav, crol, Ublcp1, Rab6, Phae1, Ehbp1, DIP2, RpL36A, PIG-B, Megf8,
CG32263, CG32262, CG11788, CG10444, mRpL30, aft, Sik3, HLH4C, tud, shg, cpa, Idh, spag, Rpp25, DnaJ-60, Dbp45A, CG42568, CG17266, CG13742, CG11123, Tlk, CG34313, CG32832, CG31743, PAN3,
Iswi, CG33672, Mvk, CG32486, Toll-7, TM9SF4, HSPC300, CG5174, CG3163, CG10324, CCT3, phtf, Vps35, gudu, CG5149, CG12773, CG11417, pon, Phb1, Alms1a, ReepB, Map205, Galphai, BubR1, ATP8A,
CG10038, Lac, CG42512, CG32573, lectin-22C, Su(dx), Ns3, CG12081, Asator, boi, Rubicon, eIF2A, su(sable), sina, Vps16A, TrpRS, Pex1, Dredd, Cortactin, AnxB9, Pak, mam, Upf1, Ts, Papss,
Caf1-55, CG4537, CG34183, CG31344, asp, Hsc70-5, CG8531, Trax, THADA, Hers, Dfd, Cog2, wek, mr, Taf9, PIG-C, Dpm2, CG12016, heph, CG2003, CG14414, CG6729, chm, Rala, ps,
CG7457, SelG, Pvr, CG10353, eIF3a, CG5674, CG14561, CG1074, Trc8, Rpt5, RanBP3, MCU, goe, Paip2, CG2321, CG2006, NSD, Hr3, CG46321, BOD1, myo, ey, Cep97, kel, TAF1B,
Invadolysin, CG14646, mRpS17, Nop60B, brat, Wnk, E2f1, Cog1, z, Nup358, PolI, Syx16, Orc3, Indy, HERC2, FLASH, CG34315, l(1)10Bb, g, Ufc1, Gapvd1, CG8389, mEFTs, Smyd5, Oga,
Dhc36C, CheB93a, sip1, Ubc7, SMC3, DIP-iota, CG34345, CG11149, CG7115, CG3308, fry, FER, CG9663, CG3277, Alg3, wuho, X11L, Torsin, Top3beta, Cbp80, Prtl99C, Cyp28d2, Cyp28d1, CG8405, Atg16,
toc, ro, T48, Spt7, ScsbetaA, ND-B14.5B, CG15814, alpha-Man-IIb, Spec2, RpL13A, Rabex-5, Dph4, epsilonCOP, Ubc2, ScpX, SP1173, KFase, CG17597, CG10631, sip3, betaGlu, Hsp22, CG4456, pasi2, sp3,
CG17712, CG17648, Aduk, lbl, SP1029, Ppcs, nsl1, c(3)G, Acyp2, M6, Glg1, drn, cnn, Golgin97, AGO2, Rho1, CG8414, CG8064, CG14312, RpL11, Rab26, Pc, Ubr1, Tom7, CG8229
